microRNA set: RAB11A
Species: Homo sapiens
Database: miEAA, NPInter precursor

microRNAs (2):
hsa-mir-216b, hsa-mir-6807
